GAD Gene-Disease Associations
Organism: Homo sapiens
Source: Harmonizome
Gene-disease associations curated from genetic association studies

charcot-marie-tooth disease type 1a: PMP22
breast neoplasms; carcinoma, intraductal, noninfiltrating; mammary neoplasms; noninfiltrating intraductal carcinoma: BRCA1, BRCA2
  disease cluster belonging to disease group cancer (Genetic Association Database)
acute t cell leukemia; burkitt lymphoma; burkitt; acute lymphoblastic leukemia (type); leukemia, lymphocytic, acute, l1; leukemia-lymphoma, adult t-cell; precursor cell lymphoblastic leukemia-lymphoma: MTHFR
  disease cluster belonging to disease group cancer (Genetic Association Database)
alcoholism; hyperhomocysteinemia; liver cirrhosis, alcoholic; protein-energy malnutrition: MTHFR
  disease cluster belonging to disease group chemdependency (Genetic Association Database)
folic acid deficiency; hyperhomocysteinemia; thromboembolism; venous insufficiency; vitamin b 12 deficiency: MTHFR
  disease cluster belonging to disease group metabolic (Genetic Association Database)
tetrahydrobiopterin deficiency: PTS
  disease cluster belonging to disease group other (Genetic Association Database)
arteriosclerosis; cardiovascular diseases; hypertension; myocardial infarction: ACE
  disease cluster belonging to disease group cardiovascular (Genetic Association Database)
squamous cell carcinoma: CCND1, TP53
  A carcinoma that derives_from squamous epithelial cells. (Human Disease Ontology, DOID_1749)
growth disorders; puberty, delayed: IGFALS
  disease cluster belonging to disease group unknown (Genetic Association Database)
lipid profile: CETP, IL6, TNF
alcohol dependence; cocaine dependence: ADH4
  disease cluster belonging to disease group chemdependency (Genetic Association Database)
airway obstruction; asthma: MMP1
  disease cluster belonging to disease group unknown (Genetic Association Database)
cholesterol absorption: ABCG5, ABCG8
  disease cluster belonging to disease group metabolic (Genetic Association Database)
cerebral hemorrhage; recurrence; stroke: APOE
  disease cluster belonging to disease group cardiovascular (Genetic Association Database)
coronary syndromes, acute: ITGB3
  disease cluster belonging to disease group cardiovascular (Genetic Association Database)
hyperhomocysteinemia; phenylketonurias; vitamin b deficiency: FOLH1, MTHFR, MTR, MTRR
  disease cluster belonging to disease group metabolic (Genetic Association Database)
cholesterol, hdl; arterial-wall changes; cholesterol efflux: ABCA1
  disease cluster belonging to disease group metabolic (Genetic Association Database)
lung cancer; bladder cancer: XRCC2, XRCC3
  disease cluster belonging to disease group cancer (Genetic Association Database)
acute coronary syndrome; coronary artery disease;: PTGER2, PTGS2
  disease cluster belonging to disease group cardiovascular (Genetic Association Database)
cystic fibrosis; dental caries: CFTR
  disease cluster belonging to disease group other (Genetic Association Database)
plasma levels of homocysteine: CBS
  disease cluster belonging to disease group metabolic (Genetic Association Database)
crohn's disease ulcerative colitis: IL23R
  disease cluster belonging to disease group immune (Genetic Association Database)
esophageal cancer; gastric cardia cancer: MTHFR, MTRR
  disease cluster belonging to disease group cancer (Genetic Association Database)
lipid metabolism disorders; hyperlipidemia: APOC3, APOE, TNF
  disease cluster belonging to disease group metabolic (Genetic Association Database)
colonic neoplasms; insulin resistance; rectal neoplasms: VDR
  disease cluster belonging to disease group cancer (Genetic Association Database)
tooth loss: MGP
ischemia; myocardial infarction; stroke: TF
  disease cluster belonging to disease group cardiovascular (Genetic Association Database)
late onset familial adenomatous polyposis: APC
  disease cluster belonging to disease group other (Genetic Association Database)
psoriasis; celiac disease: HLA-A, HLA-B, HLA-C, HLA-DQB1, HLA-DRB1
  disease cluster belonging to disease group immune (Genetic Association Database)
wegener's granulomatosis- reduced risk: IRF5
  disease cluster belonging to disease group immune (Genetic Association Database)
